Organism: Xenopus laevis
Source: Gene Ontology annotations
Aspect: molecular function
Evidence codes: IEA electronic annotation

Genes annotated directly (2):
- coq6.L (coenzyme Q6 monooxygenase L homeolog): enables, IEA
- coq6.S (coenzyme Q6 monooxygenase S homeolog): enables, IEA

GO term: 2-methoxy-6-polyprenolphenol 4-hydroxylase activity
Catalysis of the reaction: 2-methoxy-6-(all-trans-polyprenyl)phenol + 2 reduced [2Fe-2S]-[ferredoxin] + O2 + 2 H+ = 2-methoxy-6-(all-trans-polyprenyl)benzene-1,4-diol + 2 oxidized [2Fe-2S]-[ferredoxin] + H2O.
Identifier: GO:0120538
Parent terms: is a oxidoreductase activity, acting on paired donors, with incorporation or reduction of molecular oxygen, reduced iron-sulfur protein as one donor, and incorporation of one atom of oxygen
